Gene set: PSAT1
Species: Homo sapiens
Database: Harmonizome dataset Pathway Commons Protein-Protein Interactions
Description: phosphoserine aminotransferase 1. This gene encodes a member of the class-V pyridoxal-phosphate-dependent aminotransferase family. The encoded protein is a phosphoserine aminotransferase and decreased expression may be associated with schizophrenia. Mutations in this gene are also associated with phosphoserine aminotransferase deficiency. Alternative splicing results in multiple transcript variants. Pseudogenes of this gene have been defined on chromosomes 1, 3, and 8. [provided by RefSeq, Jul 2013] (NCBI Entrez Gene Database, 29968)
Link: http://www.ncbi.nlm.nih.gov/gene/29968
Set type: interacting protein
Association: protein-protein associations from low-throughput or high-throughput protein-protein interaction data
Measurement: association by data aggregation

Genes (69):
- AARS1 (alanyl-tRNA synthetase 1)
- ACAT2 (acetyl-CoA acetyltransferase 2)
- ACTG1 (actin gamma 1)
- ACTN1 (actinin alpha 1)
- AHCYL1 (adenosylhomocysteinase like 1)
- ALDOA (aldolase, fructose-bisphosphate A)
- APP (amyloid beta precursor protein)
- BAG3 (BAG cochaperone 3)
- CDK2 (cyclin dependent kinase 2)
- CEBPE (CCAAT enhancer binding protein epsilon)
- E2F1 (E2F transcription factor 1)
- EEF2 (eukaryotic translation elongation factor 2)
- EIF3H (eukaryotic translation initiation factor 3 subunit H)
- EIF3M (eukaryotic translation initiation factor 3 subunit M)
- FASN (fatty acid synthase)
- FH (fumarate hydratase)
- FLNA (filamin A)
- GAPDH (glyceraldehyde-3-phosphate dehydrogenase)
- GNAI2 (G protein subunit alpha i2)
- HNF4A (hepatocyte nuclear factor 4 alpha)
- HPRT1 (hypoxanthine phosphoribosyltransferase 1)
- HSP90AA1 (heat shock protein 90 alpha family class A member 1)
- HSP90AB1 (heat shock protein 90 alpha family class B member 1)
- HSPA1B (heat shock protein family A (Hsp70) member 1B)
- HSPH1 (heat shock protein family H (Hsp110) member 1)
- IARS2 (isoleucyl-tRNA synthetase 2, mitochondrial)
- LDHA (lactate dehydrogenase A)
- MAPK6 (mitogen-activated protein kinase 6)
- MAX (MYC associated transcriptional regulator X)
- MDH1 (malate dehydrogenase 1)
- MTHFD1 (methylenetetrahydrofolate dehydrogenase, cyclohydrolase and formyltetrahydrofolate synthetase 1)
- MYC (MYC proto-oncogene, bHLH transcription factor)
- MYG1 (MYG1 exonuclease)
- MYH9 (myosin heavy chain 9)
- NANS (N-acetylneuraminate synthase)
- NEDD8 (NEDD8 ubiquitin like modifier)
- NUMA1 (nuclear mitotic apparatus protein 1)
- PGK1 (phosphoglycerate kinase 1)
- PKM (pyruvate kinase M1/2)
- PNP (purine nucleoside phosphorylase)
- PPID (peptidylprolyl isomerase D)
- PRKDC (protein kinase, DNA-activated, catalytic subunit)
- PSMB5 (proteasome 20S subunit beta 5)
- PSMD1 (proteasome 26S subunit, non-ATPase 1)
- PSMD10 (proteasome 26S subunit, non-ATPase 10)
- RAC1 (Rac family small GTPase 1)
- RPL5 (ribosomal protein L5)
- RPL7 (ribosomal protein L7)
- RPLP0 (ribosomal protein lateral stalk subunit P0)
- RPS3A (ribosomal protein S3A)
- RPS4X (ribosomal protein S4 X-linked)
- RPS6 (ribosomal protein S6)
- RPSA (ribosomal protein SA)
- SHTN1 (shootin 1)
- SPTAN1 (spectrin alpha, non-erythrocytic 1)
- STAT6 (signal transducer and activator of transcription 6)
- TAF1 (TATA-box binding protein associated factor 1)
- TALDO1 (transaldolase 1)
- TCP1 (t-complex 1)
- THADA (THADA armadillo repeat containing)
- TIMP2 (TIMP metallopeptidase inhibitor 2)
- TNIK (TRAF2 and NCK interacting kinase)
- TPM3 (tropomyosin 3)
- TTC1 (tetratricopeptide repeat domain 1)
- TUBB6 (tubulin beta 6 class V)
- UBA1 (ubiquitin like modifier activating enzyme 1)
- UBC (ubiquitin C)
- UBD (ubiquitin like modifier D)
- XPO1 (exportin 1)
